Myc-type, basic helix-loop-helix (bHLH) domain
Caenorhabditis elegans, WormEnrichr library InterPro Domains 2019

Set type: genes whose proteins contain a domain or belong to a family

Genes (15):
- aha-1 (Aryl hydrocarbon receptor nuclear translocator homolog)
- ahr-1 (Aryl hydrocarbon receptor protein 1)
- cnd-1 (Neurogenic differentiation factor 1)
- hif-1 (Hypoxia-inducible factor 1;PAS domain-containing protein)
- hlh-1 (Myoblast determination protein 1 homolog)
- hlh-11 (Helix-loop-helix protein 11)
- hlh-13 (Helix-loop-helix protein 13)
- hlh-26 (Helix-loop-helix protein 26)
- hlh-3 (Helix-loop-helix protein 3)
- hlh-34 (Helix-loop-helix 34)
- hlh-4 (Helix-loop-helix protein 4)
- hlh-6 (Helix-loop-helix protein 6)
- hlh-8 (Twist-related protein)
- lin-32 (Protein lin-32)
- mml-1 (BHLH domain-containing protein;Protein WBSCR14 homolog)
